Gene set: regulation of polarized epithelial cell differentiation (GO:0030860)
Species: Drosophila melanogaster
Database: FlyEnrichr library GO Biological Process GeneRIF Predicted zscore
Set type: genes predicted for the term from their co-expression with genes already linked to it

Genes (104):
- numb (numb)
- bou (boudin)
- esg (escargot)
- knk (knickkopf)
- Dys (Dystrophin)
- fkh (fork head)
- tara (taranis)
- Cad99C (Cadherin 99C)
- Doc3 (Dorsocross3)
- Blimp-1 (Blimp-1)
- pyr (pyramus)
- ec (echinus)
- grh (grainy head)
- trn (tartan)
- Dll (Distal-less)
- rhea (rhea)
- bowl (brother of odd with entrails limited)
- shg (shotgun)
- CtBP (C-terminal Binding Protein)
- grn (grain)
- elB (elbow B)
- shf (shifted)
- Antp (Antennapedia)
- Gli (Gliotactin)
- drl (derailed)
- Cirl (Calcium-independent receptor for alpha-latrotoxin)
- Rho1 (Rho1)
- vari (varicose)
- l(2)gl (lethal (2) giant larvae)
- sd (scalloped)
- Dlish (Dachs ligand with SH3s)
- noc (no ocelli)
- ed (echinoid)
- zip (zipper)
- fj (four-jointed)
- Cad96Ca (Cadherin 96Ca)
- peb (pebbled)
- Rac2 (Rac2)
- tkv (thickveins)
- Ser (Serrate)
- hid (head involution defective)
- uif (uninflatable)
- Doc2 (Dorsocross2)
- Delta (delta)
- mew (multiple edematous wings)
- rols (rolling pebbles)
- Dad (Daughters against dpp)
- hh (hedgehog)
- kkv (krotzkopf verkehrt)
- vvl (ventral veins lacking)
- wg (wingless)
- salm (spalt major)
- nub (nubbin)
- mirr (mirror)
- rst (roughest)
- Doc1 (Dorsocross1)
- Inx3 (Innexin 3)
- Tollo (tollo)
- sinu (sinuous)
- Lac (Lachesin)
- dally (division abnormally delayed)
- ft (fat)
- sas (stranded at second)
- fw (furrowed)
- vn (vein)
- how (held out wings)
- Fas3 (Fasciclin 3)
- qsm (quasimodo)
- robo2 (roundabout 2)
- N (Notch)
- Inx2 (Innexin 2)
- ogre (optic ganglion reduced)
- PlexB (Plexin B)
- Mmp1 (Matrix metalloproteinase 1)
- en (engrailed)
- LamC (Lamin C)
- dpp (decapentaplegic)
- if (inflated)
- mth (methuselah)
- scrib (scribble)
- ds (dachsous)
- ci (cubitus interruptus)
- pk (prickle)
- brk (brinker)
- Nrg (Neuroglian)
- scb (scab)
- ptc (patched)
- Egfr (Epidermal growth factor receptor)
- sog (short gastrulation)
- crb (crumbs)
- fng (fringe)
- Lrt (Leucine-rich tendon-specific protein)
- NetA (Netrin-A)
- nkd (naked cuticle)
- sano (serrano)
- Nrx-IV (Neurexin IV)
- mav (maverick)
- btl (breathless)
- Ptp10D (Protein tyrosine phosphatase 10D)
- 18w (18 wheeler)
- Nlg1 (Neuroligin 1)
- fz2 (frizzled 2)
- eyg (eyegone)
- hth (homothorax)
